EN1 (Homo sapiens): relations recorded in MSigDB transcription factor motif sets

EN1 controls expression of AFF4; ANK2; ARHGAP6; ARL4C; ATP13A4; ATP9B; BCOR; BDNF; CAMLG; CD55; CDC14A; CDX2; CLC; CREM; CTCF; CWC15; DCDC1; EFEMP1; ELN; EOMES; ERBB4; EYA4; FAM53B; FAM53C; FGF17.
EN1 controls expression of FHL1; FIBCD1; FNDC3A; FOXP2; GAP43; GJA1; GNRH1; GPC3; GPC4; GREM1; GRHL2; GRIA1; HOXA11; HOXA4; HOXB8; HOXC11; HOXD10; HOXD3; HTR7; IL1RAPL1; IRX4; ISL1; JAKMIP2; KDM4D; KDM6A.
EN1 controls expression of KLF15; KTN1; LAPTM4B; LINC00173; LMO1; MAP3K5; MAP4K4; MAPK14; MITF; MMP14; MORF4L2; MYOG; NEO1; NKX2-2; NOS1; NOTCH1; NPR3; NRAS; NRG1; NXF1; OSR1; OTP; OTX2; PAX6; PCDH9.
EN1 controls expression of PDGFRA; PDZD2; PEX2; PLCB1; PTGR3; RAB2B; RAPGEF5; RARB; RASSF9; RBFOX1; RBM4; RDH10; RGS6; RNF39; RNF43; RPL38; RTKN; RUNX1T1; SAT1; SAV1; SH3BGRL2; SIPA1L1; SLC6A14; SLC6A9; SORBS2.
EN1 controls expression of SREK1; SYNJ2BP; TCF4; TFEB; TMEM59L; TSHZ3; TTC12; TUT1; UBE2H; UTY.
EN1 has its expression controlled by ALX1; ARNT; BACH1; BACH2; CEBPA; E2F1; ELK1; ETS1; FOXF2; FOXJ1; FOXL1; GATA1; GATA3; HIF1A; HMGA1; IL10; IRF1; IRF7; JUN; LEF1; LHX3; LMO2; MAX; MEIS1; MSX1.
EN1 has its expression controlled by MYC; NHLH1; PAX2; PAX4; PITX2; POU1F1; POU2F1; POU6F1; REPIN1; SMAD1; SP1; SREBF1; STAT1; STAT6; TBP; TCF12; TFAP4; TGIF1; TRAF4; VSX1; YY1; ZBTB14.